Disease: Fraser syndrome
Species: Homo sapiens
Database: Rat Genome Database disease ontology annotations
Description: A syndrome characterized by cryptophthalmos, syndactyly, ambiguous genitalia, laryngeal and genitourinary malformations, oral clefting, and mental retardation that has material basis in homozygous or compound heterozygous mutation in the FRAS1 gene on chromosome 4q21, the FREM2 gene on chromosome 13q13, or the GRIP1 gene on chromosome 12q14.
Identifier: DOID:0090001
Synonyms: cryptophthalmos-syndactyly syndrome; cryptophthalmos with other malformations
Parent terms: is a autosomal recessive disease; is a cryptophthalmia; is a syndactyly; is a syndrome; is a Urogenital Abnormalities; is a Multiple Abnormalities; is a Respiratory System Abnormalities
Child terms with annotated genes: Fraser syndrome 1 (3); Fraser syndrome 3 (14); Fraser syndrome 2 (1)
Evidence codes: EXP inferred from experiment; IAGP association of genotype and phenotype; ISS sequence or structural similarity

Genes annotated directly (4):
- FRAS1 (Fraser extracellular matrix complex subunit 1): EXP from CTD PMID:17163535; IAGP from ClinVar PMID:12766769; IAGP from ClinVar PMID:17576681; 4 more
- FREM1 (FRAS1 related extracellular matrix 1): ISS from MouseDO
- FREM2 (FRAS1 related extracellular matrix 2): EXP from CTD PMID:17163535; IAGP from ClinVar PMID:18203166; IAGP from ClinVar PMID:25741868; 1 more
- GRIP1 (glutamate receptor interacting protein 1): IAGP from ClinVar; IAGP from ClinVar PMID:21383172; IAGP from ClinVar PMID:25741868; 2 more

Further genes annotated to more specific terms (13):
- MPC1 (mitochondrial pyruvate carrier 1)
- BCLAF1 (BCL2 associated transcription factor 1)
- ODAD1 (outer dynein arm docking complex subunit 1)
- TLCD3A (TLC domain containing 3A)
- ZXDA (zinc finger X-linked duplicated A)
- ADAMTS14 (ADAM metallopeptidase with thrombospondin type 1 motif 14)
- MED23 (mediator complex subunit 23)
- LSM10 (LSM10, U7 small nuclear RNA associated)
- GNB5 (G protein subunit beta 5)
- WDR81 (WD repeat domain 81)
- BORCS6 (BLOC-1 related complex subunit 6)
- MYO18B (myosin XVIIIB)
- AIPL1 (AIP like 1 HSP90 co-chaperone)
